cfa-miR-1307
Canis lupus familiaris, miRDB v6.0

Method: targets predicted by MirTarget, scored from 50 to 100; a score above 80 is most likely real

Transcript models since retired from RefSeq, score 80 or more (1):
- XM_005634784
